Organism: Rattus norvegicus
Source: miEAA, miRWalk GO mature

microRNAs (5):
rno-miR-338-3p, rno-miR-1-3p, rno-miR-21-5p, rno-miR-29c-3p, rno-miR-293-5p

microRNA set: GO0034614 cellular response to reactive oxygen species
